Organism: Mus musculus
Source: MSigDB 2026.2.Mm, GO biological process

Members (970):
2610042L04Rik, Abca2, Abi1, Abi2, Abi3, Abl1, Acp4, Acvr2a, Adar, Adarb1, Adcy10, Adcy8, Adcyap1, Adgrb1, Adipoq, Adipor2, Adnp, Adora2a, Agap2, Ager, Agt, Agtr1a, Ahrr, Aida, Aif1,
Aimp2, Ajuba, Akap13, Akap5, Akt1, Akt1s1, Akt2, Aktip, Als2, Amer1, Ang2, Angpt1, Angpt4, Ankrd54, Anp32a, Anxa2, Apc, Apoa1, Araf, Areg, Arhgef2, Arhgef5, Arid5a, Arl2bp, Arnt,
Arr3, Arrb1, Arrb2, Arrdc3, Arrdc4, Aspscr1, Atf2, Atg10, Atg101, Atg13, Atg14, Atg5, Atg7, Aurkb, Axin1, Axin2, Bag1, Bag2, Bag4, Bag5, Bak1, Bank1, Bax, Bcar3, Bccip,
Bcl10, Bcl2, Bdkrb1, Bdkrb2, Bdnf, Bex1, Bex2, Bex3, Bex4, Bex6, Birc2, Birc3, Birc5, Birc7, Blm, Bmal1, Bmi1, Bmp2, Bmp4, Braf, Brat1, Brms1, C1qtnf9, C3, C9orf72,
Cab39, Cactin, Cacul1, Cadm1, Cadm4, Calca, Camkk1, Camkk2, Caml, Camp, Capn3, Capzb, Card10, Card14, Casp3, Cass4, Cav1, Cav3, Cblb, Ccar2, Ccdc88a, Cck, Ccn2, Ccnb1, Ccny,
Ccnyl1, Cd109, Cd24a, Cd300a, Cd300ld3, Cd3e, Cd4, Cd6, Cd80, Cdc14b, Cdc20, Cdc25b, Cdc6, Cdca8, Cdk1, Cdk12, Cdk2ap1, Cdk5, Cdk5r1, Cdk5r2, Cdk5rap1, Cdk5rap2, Cdk5rap3, Cdkn1a, Cdkn1b,
Cdkn2a, Cdkn2c, Cdon, Cdyl, Ceacam1, Celsr3, Cemip, Cenpe, Cep295, Cep43, Cep63, Cep78, Cep85, Chek2, Chfr, Chga, Chmp6, Chp1, Chrna3, Chrna7, Cib1, Clec7a, Clip3, Cln3, Cnksr3,
Cnot7, Cnot9, Cntf, Cntn1, Commd1, Cops8, Cops9, Coro1c, Crebl2, Crh, Cripto, Crtap, Cry1, Cryaa, Csf1, Csf1r, Csk, Cspg4, Ctdsp1, Ctdsp2, Ctdspl, Ctf1, Ctnnb1, Ctnnd1, Cul3,
Cxcr2, Cxcr4, Dab1, Dab2, Dag1, Daxx, Dbndd2, Dcun1d1, Dcun1d2, Dcun1d3, Dcun1d4, Dcun1d5, Ddr2, Ddrgk1, Ddx3x, Deptor, Derl1, Dip2a, Dip2b, Dlg1, Dmtn, Dnaja1, Dnaja3, Dnajb2, Dnajc3,
Dok7, Dr1, Drd1, Drd2, Drd5, Dtnbp1, Dtx3l, Dusp10, Dusp6, Dusp7, Dvl1, Dvl2, Dyrk1a, Dysf, Ect2, Ednra, Ednrb, Eef2k, Egf, Egfr, Egr1, Ehd4, Ehmt2, Eif2ak1, Eif2ak3,
Eif2ak4, Eif4g3, Eng, Ep300, Epas1, Epha7, Epm2a, Epo, Erbb2, Erbb4, Ercc6, Ereg, Errfi1, Etaa1, Ezh2, Fabp4, Fam107a, Fam170a, Fam20a, Fanci, Fancm, Faxdc2, Fbh1, Fbln1, Fbxo2,
Fbxo33, Fbxo4, Fbxo5, Fbxo7, Fbxw7, Fcer1a, Fech, Fem1a, Fer, Fgd2, Fgd4, Fgf1, Fgf10, Fgf15, Fgf18, Fgf2, Fgf4, Fgf7, Fgf8, Fgfr1, Fgfr3, Fgr, Firrm, Fiz1, Fkbp8,
Flcn, Flt1, Flt3, Flt3l, Flt4, Fmr1, Fn1, Fndc1, Foxf2, Fry, Fscb, Fshr, Fxyd1, Fyn, Fzd1, Fzd4, Fzd5, Fzd8, Fzr1, Gab1, Gabarap, Gadd45a, Gadd45b, Gadd45g, Garem1,
Gas6, Gbp4, Gclc, Gfra2, Ggnbp2, Ghr, Gjc2, Gnas, Gnl3, Gnl3l, Golga2, Gper1, Gpr39, Gprc5a, Gprc5b, Gps2, Grk2, Grk3, Gsk3a, Gsk3b, Gskip, Gstp1, Gstp2, Gtpbp4, Gusb,
Hamp, Hamp2, Hbb-bs, Hbegf, Hdac2, Hdac3, Hdac4, Hdac6, Hdac8, Herpud1, Hes1, Hgf, Hgs, Hhatl, Hif1a, Higd1a, Hint2, Hipk2, Hipk3, Hmg20a, Hmg20b, Hmga2, Hmgb1, Hmgcr, Hnf1a,
Hnf4a, Hpx, Hrg, Hsf1, Hsp90aa1, Hsp90ab1, Hspa1a, Hspa1b, Hspa2, Hspa4, Hspa5, Hspb1, Hspbp1, Hsph1, Htr2a, Hus1, Huwe1, Ibtk, Icam1, Ifnar1, Ifng, Igf1, Igfbp3, Ighe, Ighm,
Igtp, Il11, Il12a, Il13, Il13ra1, Il15, Il18, Il1b, Il1rn, Il2, Il21, Il22, Il22ra2, Il24, Il3, Il31ra, Il34, Il4, Il4ra, Il5, Il6, Il7, Il9, Il9r, Ilk,
Impact, Inava, Inca1, Incenp, Inhba, Inpp5j, Inpp5k, Inppl1, Ins2, Insm1, Insr, Ip6k2, Iqgap1, Iqgap3, Irf1, Irgm1, Irgm2, Isg15, Isl1, Itch, Itgb1, Itgb1bp1, Itgb2, Itgb2l, Itgb3,
Itln1, Itpkb, Ivns1abp, Jak2, Jtb, Jun, Kat14, Kat2a, Kat2b, Kat5, Kctd10, Kdm1a, Kdm4d, Kdr, Kif14, Kirrel1, Kirrel2, Kit, Kitl, Klf15, Klhl31, Klhl40, Kndc1, Kras, Ksr1,
L1cam, Laptm5, Lats1, Lats2, Lck, Lep, Lif, Lilra5, Limch1, Lime1, Lonp1, Lox, Lrp8, Lrrk1, Lrrk2, Lrrn3, Ltf, Lyn, Mad2l1, Mad2l2, Maged1, Magi3, Map2k1, Map2k2, Map2k3,
Map2k4, Map2k6, Map2k7, Map3k1, Map3k10, Map3k11, Map3k4, Map3k5, Map3k7, Map4k2, Mapk1, Mapk15, Mapk7, Mapk8, Mapk8ip1, Mapk8ip3, Mapk9, Mapkap1, Mapt, Marchf7, Mas1, Mastl, Mbip, Men1, Met,
Mettl13, Mfsd8, Minar1, Mir26a-1, Mir26a-2, Mir26b, Mllt1, Mlst8, Mmd, Mmd2, Mmp9, Mob1b, Mob2, Mrnip, Mst1, Mst1r, Mt3, Mta1, Mtbp, Mtor, Mul1, Musk, Mycbp2, Mydgf, N4bp1,
Ncam1, Ncl, Ncoa7, Ncor2, Ndfip1, Ndfip2, Ndn, Ndufs4, Nedd9, Nek10, Nek3, Nelfa, Nelfe, Nf1, Nf2, Nfe2, Ngf, Nherf1, Nhlrc1, Niban1, Nlrc3, Nmi, Nnmt, Nnt, Nod2,
Nolc1, Nop53, Notch2, Nox4, Npm1, Nppa, Nptn, Nras, Nrg1, Nscme3l, Nsd1, Nsmce3, Ntrk2, Nup62, Nupr1, Nxn, Odam, Ogt, Osbp, Osm, Otud4, Oxr1, P2rx7, P3h1, Pabpn1l,
Pak1, Paqr3, Pard3, Pard6a, Park7, Parp10, Parp14, Parp9, Pax6, Paxip1, Pbk, Pcp4, Pdcd10, Pdcd4, Pdcd6, Pdcl3, Pde4d, Pdgfa, Pdgfb, Pdgfc, Pdgfd, Pdgfra, Pdgfrb, Pebp1, Pecam1,
Pef1, Peli1, Peli2, Peli3, Per2, Phf23, Phip, Phlpp1, Pias1, Pias3, Pias4, Pibf1, Pik3c3, Pik3ca, Pik3cg, Pik3r1, Pik3r5, Pik3r6, Pim1, Pin1, Pink1, Pinx1, Pkia, Pkib, Pkig,
Pkn1, Pla2g6, Plaa, Plaur, Plec, Plpp3, Plxnb2, Pml, Ppargc1a, Ppia, Ppm1e, Ppp1r15a, Ppp1r15b, Ppp1r9b, Ppp2ca, Ppp2r3c, Ppp2r5b, Ppp2r5d, Ppp4c, Ppp5c, Prickle1, Prkaa1, Prkar1a, Prkar1b, Prkar2a,
Prkar2b, Prkca, Prkcd, Prkce, Prkcg, Prkcz, Prkd1, Prkdc, Prkn, Prkrip1, Prl3d1, Prlr, Prmt3, Prom2, Prr5, Prr5l, Psen1, Psen2, Psmd10, Pten, Ptger3, Ptger4, Ptgis, Ptk2b, Ptk6,
Ptpn1, Ptpn13, Ptpn2, Ptpn22, Ptpn5, Ptpn6, Ptprc, Ptprj, Ptprz1, Pttg1ip, Pxn, Pycard, Rab3gap1, Rab3gap2, Rabgef1, Rabl3, Rac1, Rack1, Rad51, Raf1, Ralbp1, Rap1a, Rap2a, Rap2b, Rap2c,
Rapgef2, Rapgef3, Rarres2, Rasd2, Rasgrp1, Rassf1, Rassf2, Rassf5, Rb1, Rb1cc1, Rbx1, Rchy1, Reg1, Reg3b, Rela, Reln, Ret, Rgma, Rgn, Rgs14, Rhoa, Rictor, Ripk1, Ripk2, Ripk3,
Rnf111, Rnf180, Rnf40, Ropn1, Ropn1l, Ror2, Rpl11, Rpl5, Rps2, Rps23rg1, Rps3, Rptor, Rspo1, Rtraf, Rwdd3, Sae1, Samsn1, Sash1, Sdc4, Sema4d, Sema7a, Senp2, Septin4, Sesn2, Sez6,
Sez6l, Sez6l2, Sfn, Sfrp1, Sfrp2, Sfrp5, Sgf29, Sh2d1b1, Sh2d1b2, Sh3bp5, Sh3rf2, Shb, Siah2, Sirt1, Sirt2, Sirt3, Sirt7, Skp2, Slc11a1, Slc1a1, Slfn1, Slit2, Smg8, Smpd3, Smyd3,
Snx9, Socs1, Socs3, Socs4, Socs5, Sox9, Spag9, Spatc1l, Spdya, Spdye4a, Sphk1, Spink1, Spn, Spopl, Sprtn, Spry1, Spry2, Spry4, Spsb4, Sptbn4, Sqstm1, Src, Srcin1, Stat2, Stil,
Stk11, Stk33, Stk38, Stk4, Stox1, Strada, Stradb, Stub1, Suz12, Svbp, Svip, Syap1, Syk, Tab1, Tab2, Tada2a, Tada3, Taf7, Tank, Taok3, Tardbp, Tbc1d24, Tbc1d7, Tbx1, Tcf25,
Tcl1, Tead1, Tek, Tfap4, Tgfa, Tgfbr1, Thbs4, Thpo, Thy1, Tiam1, Ticam1, Tirap, Tlr1, Tlr4, Tlr6, Tlr7, Tlr8, Tlr9, Tm9sf5, Tmed2, Tmem102, Tnf, Tnfaip3, Tnfrsf14, Tnfrsf18,
Tnfrsf4, Tnfsf18, Tnip1, Tnk2, Tollip, Tom1l1, Tpd52l1, Tppp, Tpx2, Traf2, Traf3ip1, Traf4, Traf6, Traf7, Trib1, Trib2, Trib3, Trim21, Trim23, Trim44, Trim6, Trim65, Trp73, Trpc5, Trpc6,
Trpt1, Tsacc, Tsc1, Tsc2, Tsg101, Tspan9, Tspo, Tspyl2, Tspyl5, Ttc36, U2af2, Uba2, Ubash3b, Ubb, Ube2b, Ube2d1, Ube2k, Ube2n, Ube2s, Ube2v1, Ube2v2, Ube3a, Ubqln1, Ubxn1, Ubxn2a,
Ucn, Ufl1, Ulk1, Unc119, Usp4, Usp44, Uvrag, Vangl2, Vcp, Vegfa, Vegfb, Vegfc, Vldlr, Vps25, Vps28, Washc1, Wbp1l, Wdfy2, Wdr24, Wdr48, Wdr5, Wdr59, Wee2, Wfs1, Wnk1,
Wnk3, Wnk4, Wnt1, Wnt3a, Wnt5a, Wnt9b, Xbp1, Xiap, Yeats2, Yes1, Zbed3, Zc3h12a, Zeb2, Zfp418, Zfp592, Zfp91, Zfyve28, Zgpat, Zzef1, Zzz3

Gene set: GOBP_REGULATION_OF_PROTEIN_MODIFICATION_PROCESS
regulation of protein modification process
Exact source: GO:0031399
